Organism: Homo sapiens
Source: Harmonizome dataset DISEASES Text-mining Gene-Disease Association Evidence Scores
Set type: disease
Association: gene-disease associations from automated text-mining of biomedical literature
Measurement: association by text-mining

Genes (357):
ELN, PDLIM1, ACE, VWF, NOTCH1, NPPA, FBN1, SPP1, CRP, BMP2, GTF2IRD1, GTF2I, RUNX2, CNMD, NPPB, HGD, GATA5, LIMK1, SSX2IP, EFS, TNNI3, MMP2, SLC6A1, SPTBN1, MMP9,
MGP, SLC20A1, CALN1, NELFA, TNFRSF11B, DNAH8, ACYP1, TNNT2, BGN, NOS3, LDLR, AHSG, REN, ALPL, TIMP1, PTPRN2, PRB3, ALPG, ALPP, FUT2, MYL2, BGLAP, APOB, NPPC, FN1,
TGFB1, ACYP2, ACP6, ICAM1, TNC, CA5B, HEY1, MMP1, UBR5, FBLN1, DCN, PTGDR, TIMP2, F3, CPLX4, JAG1, DUOXA1, MYH6, ELP1, SP7, ENPP1, PRKAB2, APOC4, SOX9, PLN,
BUD23, NSUN5, SMAD2, CMA1, LUM, RGS18, IGLV1-36, CS, TLR4, BMP4, TIMP4, ITGB1BP2, MON1A, IDUA, BCL7B, APOA1, CITED2, ALYREF, MLC1, ADRB1, PLAC8, TTN, APOE, TBL2, EDN1,
AGTR1, MRAP, COG2, GFPT2, GLS, VCX, LRSAM1, IGLV1-47, CD68, AKT1, GALNS, VCAN, SIRPA, TRIM25, GH2, IGLV2-14, VCX2, PTH, PDZK1IP1, ALB, IL6, HPD, GATA4, IBSP, VCX3B,
OBSCN, FBLN5, VCAM1, CPB1, TPM1, MYH7, FBN2, ACTA2, VCX3A, BAZ1B, NFAT5, NFATC4, PIK3C2A, ZMYM3, CRCP, HEY2, RCAN1, AGT, TNMD, KNG1, EHD1, TBX1, CDH11, MTTP, CTF1,
TLR2, LRP5, BAMBI, GALNT2, JARID2, EMILIN1, LAX1, APLNR, MLX, HBA2, WNT3A, JPH2, MYOM2, MPP3, VARS1, KLF15, FMOD, IDS, TBX5, MTHFD1L, GLS2, BCL7A, WDR20, MYL12B, SELP,
GJA1, CCNDBP1, HBA1, CCL2, TIMP3, PON1, GNB1, ADAMTS13, F8, MMP3, CTSS, GATA6, SLC7A11, SRGAP3, CTSV, OGN, FLNA, ACTN1, ZIC3, HP, COL18A1, PRIMA1, PRAMEF6, HPR, USO1,
CYREN, TFAP2C, HGS, VPS13D, MMP14, TPTE, PRAC1, GIN1, HLA-E, PLTP, GAPDH, MUS81, ATP2A3, C1orf174, CCN2, SLC30A2, TBX20, CST3, LIN7A, AUTS2, ARR3, JUN, TXNIP, AK2, SPARC,
FAM131C, PDP1, PFKM, AGER, F7, PCSK9, ONECUT3, ADCY2, HMGCR, PDE3A, BMF, HLA-B, RNF34, IGLV2-8, FBLN2, BCL9, SLC6A7, TUBGCP4, TAS1R1, MYBPC3, F2, FOXO4, PIR, HAPLN1, TNFSF11,
INS, LACTB, CPSF4, PNKD, FOS, MB, LY6E, TMEM245, EDN3, PERP, ATP2A2, AURKAIP1, EFEMP2, MYO7A, EXTL3, HES5, CA2, OR10K2, S100A9, LPA, PTPRF, VEGFA, TNFRSF14, ESPN, HSPD1,
OGA, PEX10, PGRMC1, NPHS2, PRRC2A, HIP1, PICALM, ADRB2, CALCA, NFATC1, HSPB8, LATS2, DLX5, CORIN, PTPN11, ZKSCAN7, PROM1, AATF, MLXIPL, PRTN3, MASP1, RHOF, RFX1, NOS1, NPR3,
CKM, INVS, HLA-DOB, ACVR1, MASP2, MAP9, MAF, MRI1, DYNLT1, MIXL1, ENPEP, ATP6AP2, NRAS, KLF6, PLIN1, AAAS, MTDH, CD34, ACTC1, KLHL17, ENO3, THBS4, BLVRA, UST, RRM2,
KCNA2, SCN5A, KRAS, LEMD3, PDS5B, GRIA3, SRI, OPN3, INA, MPG, VAV1, KCNQ1, MYL3, IGLV3-10, RERE, TERF2, MYC, PRKAG2, LSR, HYAL1, GDF15, CAMK2G, IL31RA, JUNB, GJC1,
APOH, GUSB, SLC50A1, NPC1L1, HRAS, NOX4, IL18

Gene set: aortic valve disease
Updating out dated UMLS CUI. (Human Disease Ontology, DOID_62)
